Gene list: MP_ABNORMAL_CELL_MOTILITY
Species: Mus musculus
Database: MSigDB 2026.2.Mm, Mammalian Phenotype Ontology
Description: any anomaly in a process involved in the controlled self-propelled movement of a cell that results in translocation of the cell from one place to another
Exact source: MP:0020846

Members (876):
1700010I14Rik, 4930463O16Rik, 4930590J08Rik, AA467197, Abhd2, Ace, Acrbp, Actl7b, Actn4, Adad1, Adam17, Adam1a, Adam2, Adam5, Adam7, Adam9, Adamts20, Adamts7, Adcy10, Adcy3, Adgrg1, Adgrg2, Adm2, Adora2b, Ager,
Agfg1, Aggf1, Agtpbp1, Ajuba, Ak9, Akap3, Akap4, Aldh1a2, Alox5, Amot, Angptl2, Ankrd31, Ano5, Anxa1, Aoc3, Ap1g1, Apaf1, Apc2, Apob, Appl1, Appl2, Arb2a, Arfgef2, Arhgap25, Arhgap45,
Arhgef2, Arhgef28, Arhgef4, Arhgef6, Arhgef7, Arid5b, Arl2bp, Armc12, Armc2, Armc3, Arpc3, Arrdc5, Arx, Aspm, Ass1, Astn1, Atat1, Atp1a4, Atp2a2, Atp2b4, AU040320, Auts2, B4galt1, B4gat1, Baz1a,
Bbof1, Bcas3, Best1, Bicd2, Bmal1, Brca1, Brdt, Brwd1, Bscl2, Btbd7, C2cd6, Cabcoco1, Cabs1, Cabyr, Cadm1, Cadps2, Calr, Calr3, Camp, Camsap1, Capg, Capn1, Capns1, Capza3, Catsper1,
Catsper2, Catsper3, Catsper4, Catsperd, Catsperz, Cav1, Cbfa2t2, Cby3, Ccdc136, Ccdc141, Ccdc146, Ccdc157, Ccdc181, Ccdc183, Ccdc188, Ccdc28a, Ccdc34, Ccdc38, Ccdc62, Ccdc63, Ccdc8, Ccdc87, Ccdc88a, Ccer1, Ccin,
Cckar, Ccl2, Ccl28, Ccnyl1, Ccr1, Ccr10, Ccr2, Ccr3, Ccr5, Ccr6, Ccr7, Ccrl2, Ccser2, Cct6b, Cd151, Cd163, Cd22, Cd36, Cd40lg, Cd44, Cd47, Cd59b, Cd69, Cd82, Cd99l2,
Cdc14a, Cdc42ep1, Cdh5, Cdk16, Cdkn1a, Cdkn1b, Cdkn2c, Celf3, Celsr3, Cend1, Cep128, Cep78, Ces5a, Cetn1, Cfap119, Cfap157, Cfap206, Cfap43, Cfap44, Cfap45, Cfap47, Cfap52, Cfap57, Cfap58, Cfap61,
Cfap65, Cfap69, Cfap70, Cfap91, Cfap97d1, Cfl1, Cftr, Chd5, Chd7, Chdh, Chrd, Chrna7, Chst2, Chst4, Clasp2, Clic4, Clxn, Cmklr1, Cmtm4, Cnbd2, Cnih4, Cnn2, Cnot7, Cnr1, Cntnap2,
Coro1a, Coro7, Cox6b2, Cox7b2, Cplx1, Crisp2, Crmp1, Csf1, Csf2, Csf3r, Csnk2a2, Cspg4, Cst3, Cst8, Cstf2t, Ct55, Ctsc, Cttn, Cul4a, Cx3cr1, Cxcl12, Cxcl13, Cxcr2, Cxcr3, Cxcr4,
Cxcr5, Cyct, Cyld, Cyp17a1, Cyp19a1, Cytip, Dab1, Dact2, Dcaf17, Dcaf8, Dcbld2, Dcun1d1, Ddhd1, Ddx4, Dennd1a, Dgcr8, Diaph1, Dlc1, Dlec1, Dnaaf5, Dnaaf6rt, Dnah1, Dnah10, Dnah17, Dnah2,
Dnah3, Dnah8, Dnaja1, Dnali1, Dnhd1, Dock1, Dock10, Dock11, Dock2, Dock8, Dpcd, Drc1, Drc7, Drd1, Drd2, Dync1h1, Dync1li1, Dynlt2a1, Dynlt2b, Dzip1, Ecscr, Edil3, Ednrb, Efcab5, Efcab9,
Efna5, Efnb1, Efnb2, Egfr, Egr2, Ehd1, Elk1, Emc10, En1, Enkur, Eno4, Ephb6, Eppk1, Erbb2, Erbb3, Esam, Esm1, Esr1, Esyt2, Etv5, Evl, Exo1, F2rl1, F3, Fam170a,
Fam209, Fam50b, Fas, Fbxo24, Fbxo41, Fbxo45, Fbxo7, Fcer2a, Fezf1, Ffar2, Fgf13, Fgf2, Fgf6, Fgfr1, Fhl5, Fkbp4, Fkrp, Fktn, Flnb, Flot1, Flrt2, Flt1, Flt3l, Fndc3b, Folr1,
Foxc1, Foxd3, Foxi1, Foxn1, Foxo6, Fpr1, Fpr2, Fscn1, Fshb, Fshr, Fsip1, Fsip2, Fut4, Fut7, Fyb1, Fyn, Fzr1, Gab1, Galnt1, Galnt3, Galntl5, Gapdhs, Garin1b, Garin2, Garin3,
Garin5a, Garin5b, Gata3, Gbx2, Gcnt1, Gdf3, Gfra3, Ggnbp1, Ggt1, Git2, Gk2, Glb1, Glg1, Gli3, Glrx, Gmcl1, Gmfg, Gnai2, Gnpat, Golga2, Golga3, Gopc, Gorasp2, Gpr132, Gpr15lg,
Gpr34, Gpsm3, Gpx4, Grid2, Gsk3a, Gsn, Gt(ROSA)26Sor, Guf1, Gykl1, H1f7, Hadh, Hdac6, Henmt1, Herc4, Hhex, Hhipl1, Hif1a, Hipk4, Hmgb2, Hoatz, Hoxa1, Hprt1, Hpse, Hspa4, Hspa4l,
Icam1, Ifng, Ifngr2, Igsf3, Il18, Il1r1, Il33, Il4ra, Il6, Ilk, Inava, Ing2, Inpp5b, Inpp5d, Insl5, Insl6, Iqcf1, Iqcg, Iqch, Iqub, Irgc, Itga4, Itga6, Itga8, Itgal,
Itgam, Itgb1, Itgb2, Itgb3, Itgb7, Itpripl1, Jun, Jund, Kat6b, Katnal2, Katnb1, Kcng4, Kcnj6, Kcnu1, Kctd13, Kdm3a, Kdr, Kif14, Kif2a, Kif9, Kit, Kitl, Kmt2e, Kpna2, Kpna4,
Lancl1, Lbx1, Lcn8, Ldhc, Lgals3, Lgals7, Lgr4, Lhx5, Lhx6, Lilrb4a, Lipe, Litaf, Lmnb1, Lmnb2, Lmx1a, Lpar4, Lpar6, Lrch1, Lrguk, Lrp8, Lrrc23, Lrrc46, Lrrc56, Lrriq1, Lsp1,
Ltb4r1, Ly6k, Lypd4, Lztfl1, Mad2l2, Mak, Manf, Map2k1, Map3k1, Map3k12, Map3k4, Mapk8ip3, Marco, Marveld1, Mboat7, Mcoln2, Mdga1, Mdk, Med12, Meig1, Met, Mfsd6l, Misfa, Mkrn2, Mlx,
Mlxipl, Mmp28, Mmp7, Mns1, Morn2, Mospd2, Mpp1, Mpz, Mrc2, Mrnip, Msn, Mtmr14, Mtor, Mtss1, Muc2, Mxra7, Mycbpap, Myf5, Myh10, Myh9, Myo1f, Myo1g, Myo9a, Myo9b, Ncald,
Nckap1, Nckap1l, Nckipsd, Ncoa3, Ncoa5, Nde1, Ndrg2, Ndufa13, Nectin2, Nedd9, Neurl1a, Neurog2, Nfe2l2, Nfkb2, Nicol1, Ninj1, Nkx2-3, Nlrp12, Nono, Nos1, Nos3, Nostrin, Nox1, Npepps, Nphp4,
Npr1, Nrg1, Nrp1, Nrp2, Nsun7, Ntrk2, Nup210l, Nxf2, Odf1, Odf2, Odf4, Olig2, Olig3, Ophn1, Oprm1, Or4m1, Orai1, Osbp2, Otulin, Ovch2, Pafah1b1, Pak2, Pak4, Palld, Parp1,
Pax3, Pax5, Pcdh19, Pcsk4, Pdcl2, Pde4b, Pde4d, Pdgfra, Pdgfrb, Pdilt, Pecam1, Pex7, Pfn3, Pfn4, Pgap1, Pggt1b, Pgk2, Phox2b, Pibf1, Pick1, Pik3cg, Pik3r4, Pik3r5, Pilra, Pip5k1a,
Pip5k1c, Pithd1, Pitx2, Pkn2, Pla2g10, Pla2g2d, Pla2g3, Pla2g6, Plaa, Plau, Plaur, Plcg2, Pldi, Plec, Plet1, Plg, Plgrkt, Plp1, Pltp, Plxna2, Plxnb2, Plxnc1, Plxnd1, Pmis2, Poc1b,
Pomgnt2, Pomk, Pon2, Ppbp, Ppm1a, Ppp1r18, Ppp3cc, Ppp3r2, Prdm1, Prex1, Prickle1, Prkaca, Prm1, Prm2, Prm3, Prnd, Prss21, Prss37, Prss50, Prss55, Prss59, Psen1, Psme4, Ptges, Ptk2,
Ptk2b, Ptn, Qrich2, Rab13, Rabl2, Rac1, Rac2, Rap1a, Rapgef1, Rapgef2, Rapgef6, Rasgrp4, Rassf5, Rax, Reep6, Rel, Reln, Ret, Rgs1, Rhob, Rimklb, Ripply3, Rnase9, Rnf133, Robo1,
Robo4, Rock1, Ropn1, Ror2, Ros1, Rpl39l, Rsph6a, Rxrb, S100a4, S100a9, S1pr1, S1pr2, Schip1, Sdc4, Sdccag8, Sele, Selenok, Sell, Selp, Selplg, Sema3c, Sema3f, Sema4c, Septin12, Septin4,
Serpina5, Serpinb1a, Setd3, Sgpl1, Sh2b1, Sh2d3c, Sh3pxd2b, Sim1, Sirt1, Six1, Skor2, Slc22a14, Slc25a28, Slc26a4, Slc26a8, Slc2a8, Slc35c1, Slc37a4, Slc9a8, Slc9c1, Slirp, Smad3, Smap2, Smcp, Smpd1,
Sorbs3, Sox1, Sox10, Sox8, Spaca1, Spaca4, Spag16, Spag17, Spag6l, Spag9, Spart, Spata2, Spata20, Spata33, Spata6, Specc1l, Spem1, Spem2, Sphk2, Spmap2, Spmip10, Spp1, Sppl2c, Ssmem1, St3gal4,
St3gal6, Stat6, Stk33, Stk4, Ston1, Strada, Strbp, Strip1, Styx, Styxl1, Sult1e1, Sun1, Syne2, Sypl1, Taf4b, Taf7l, Taldo1, Tax1bp1, Tbc1d20, Tbc1d21, Tbx1, Tbx21, Tcof1, Tcte1, Tdrp,
Tekt2, Tekt3, Tekt4, Tent5d, Tex101, Tex19.1, Tex38, Tex44, Tex46, Tex50, Thbd, Thoc2, Tlr2, Tlr4, Tlr5, Tlr9, Tmem102, Tmem182, Tmem217, Tmem225, Tmem232, Tmem249, Tmem268, Tmem94, Tmf1,
Tmprss12, Tnf, Tnp1, Tnp2, Tns3, Top2b, Tpbg, Tppp2, Tpsb2, Tpte, Traf3ip2, Traf4, Trim36, Trim41, Trio, Trip13, Trp53bp2, Trpv2, Trpv6, Tsga10, Tsks, Tsnaxip1, Tssk3, Tssk4, Tssk6,
Ttc21a, Ttc29, Ttc6, Ttll1, Ttll5, Ttll9, Tuba1a, Tulp2, Tusc2, Txnrd3, Ube2b, Ube2j1, Ube2o, Uhmk1, Unc5c, Unc5d, Usp17lc, Usp2, Usp6nl, Vcam1, Vdac3, Vdr, Vegfa, Vim, Vps13a,
Vps54, Was, Wasl, Wdfy3, Wdpcp, Wdr1, Wdr11, Wdr62, Wfs1, Wnt5a, Wnt7a, Xpo4, Ywhae, Ywhaz, Zbtb16, Zbtb18, Zdhhc19, Zeb2, Zfand5, Zfp451, Zfp503, Zfp950, Zfy2, Zmym2, Zpbp,
Zyx
